# Mouse 368 Oligo

Organism: Mus musculus
Source: Enrichr library Allen Brain Atlas 10x scRNA 2021
Set type: marker genes of a cell type
Resource: https://portal.brain-map.org/

Up-regulated or higher (76):
- 5031439G07Rik (RIKEN cDNA 5031439G07 gene)
- Adipor2 (adiponectin receptor 2)
- Ado (2-aminoethanethiol dioxygenase)
- Anln (anillin, actin binding protein)
- Ano4 (anoctamin 4)
- Arhgap23 (Rho GTPase activating protein 23)
- Arpc1a (actin related protein 2/3 complex, subunit 1A)
- Atp1b3 (ATPase, Na+/K+ transporting, beta 3 polypeptide)
- Bin1 (bridging integrator 1)
- Ca2 (carbonic anhydrase 2)
- Ccp110 (centriolar coiled coil protein 110)
- Cdk19 (cyclin dependent kinase 19)
- Cntn2 (contactin 2)
- Cryab (crystallin, alpha B)
- Dbi (diazepam binding inhibitor)
- Desi1 (desumoylating isopeptidase 1)
- Dnajb2 (DnaJ heat shock protein family (Hsp40) member B2)
- Dock10 (dedicator of cytokinesis 10)
- Efnb3 (ephrin B3)
- Enpp2 (ectonucleotide pyrophosphatase/phosphodiesterase 2)
- Erbin (Erbb2 interacting protein)
- Fgfr2 (fibroblast growth factor receptor 2)
- Fnbp1 (formin binding protein 1)
- Foxn3 (forkhead box N3)
- Fth1 (ferritin heavy polypeptide 1)
- Ftl1 (ferritin light polypeptide 1)
- Gatm (glycine amidinotransferase (L-arginine:glycine amidinotransferase))
- Glul (glutamate-ammonia ligase)
- Grb14 (growth factor receptor bound protein 14)
- Josd2 (Josephin domain containing 2)
- Kctd13 (potassium channel tetramerisation domain containing 13)
- Kif13a (kinesin family member 13A)
- Kif13b (kinesin family member 13B)
- Malat1 (metastasis associated lung adenocarcinoma transcript 1 (non-coding RNA))
- Map7 (microtubule-associated protein 7)
- Mast4 (microtubule associated serine/threonine kinase family member 4)
- Mid1ip1 (Mid1 interacting protein 1 (gastrulation specific G12-like (zebrafish)))
- mt-Atp6 (ATP synthase 6, mitochondrial)
- mt-Co1 (cytochrome c oxidase I, mitochondrial)
- mt-Co2 (cytochrome c oxidase II, mitochondrial)
- mt-Co3 (cytochrome c oxidase III, mitochondrial)
- mt-Cytb (cytochrome b, mitochondrial)
- mt-Nd4 (NADH dehydrogenase 4, mitochondrial)
- Ndrg1 (N-myc downstream regulated gene 1)
- Neat1 (nuclear paraspeckle assembly transcript 1 (non-protein coding))
- Otud7b (OTU domain containing 7B)
- Pacs2 (phosphofurin acidic cluster sorting protein 2)
- Phlpp1 (PH domain and leucine rich repeat protein phosphatase 1)
- Plcl1 (phospholipase C-like 1)
- Pls1 (plastin 1 (I-isoform))
- Ppp1r16b (protein phosphatase 1, regulatory subunit 16B)
- Mbp (myelin basic protein)
- Psat1 (phosphoserine aminotransferase 1)
- Ptma (prothymosin alpha)
- Qdpr (quinoid dihydropteridine reductase)
- Qki (quaking, KH domain containing RNA binding)
- Rab31 (RAB31, member RAS oncogene family)
- Ralgds (ral guanine nucleotide dissociation stimulator)
- Rcbtb1 (regulator of chromosome condensation (RCC1) and BTB (POZ) domain containing protein 1)
- Rnf13 (ring finger protein 13)
- Rnf220 (ring finger protein 220)
- Rnf7 (ring finger protein 7)
- Rplp0 (ribosomal protein lateral stalk subunit P0)
- Scd2 (stearoyl-Coenzyme A desaturase 2)
- Septin4 (septin 4)
- Slain1 (SLAIN motif family, member 1)
- Slc12a2 (solute carrier family 12, member 2)
- Slc38a2 (solute carrier family 38, member 2)
- Slc48a1 (solute carrier family 48 (heme transporter), member 1)
- St6galnac3 (ST6 (alpha-N-acetyl-neuraminyl-2,3-beta-galactosyl-1,3)-N-acetylgalactosaminide alpha-2,6-sialyltransferase 3)
- Tmcc3 (transmembrane and coiled coil domains 3)
- Tsc22d4 (Tsc22 domain family, member 4)
- Tspan2 (tetraspanin 2)
- Tubb4a (tubulin, beta 4A class IVA)
- Usp54 (ubiquitin specific peptidase 54)
- Ypel2 (yippee like 2)

Down-regulated or lower (643):
Ywhab, Acadl, Ntan1, Ralgapa1, Birc6, Eif3j1, Snu13, Rabgap1l, Srsf11, Serinc1, Arhgap32, Rc3h1, Sbf2, Polr1d, Hmgn3, Phactr1, Aldoa, Atp5mg, Cyrib, Orc5, Ncor1, Map1b, Phf3, Frmd4a, Pum1,
Bclaf1, Canx, Cnot6, Micos10, Ppp2r2c, Lrrtm3, Pkm, Sptbn1, Ube2l3, Apbb1, Eif5a, Atp6ap1, Myo9a, Rtl8a, Tnrc6c, Lrrc4c, Pcnp, Gatad2b, Atp5mc1, Snap25, Celf1, Naca, Ppig, Srpk2, Hspe1,
Exoc4, Arid1a, Mrpl20, Ppp1r9a, Sdha, Tspan5, Oaz1, Fkbp8, Ppp1r12a, Nav1, Mycbp2, Timp2, Nxf1, Stox2, Hdgf, Oaz2, Tjp1, Hnrnpdl, Gabarapl1, 2900097C17RIK, Zcchc17, Ppdpf, Rbbp6, Gtf2h5, Pan3,
Phf20l1, Nlgn1, Rabep1, Eif5b, Clstn1, Zdhhc17, Atp2b1, Eif2s2, Nrdc, GM26733, Tmem256, Pfdn5, Mrpl33, Faim2, Tomm22, Rpl27a, Rock1, Fnip1, Mtdh, Cox7a2, Npm1, Snrnp48, Crebbp, Bola2, Pja2,
Tma7, Itfg1, Usp34, Ankhd1, R3hdm1, Thra, Cdc50a, Amph, 1110004F10Rik, Atp5if1, Nsd3, Pde4d, Zfr, Rpl37, Rab6a, Tspan3, Ube2d3, mt-Nd5, Gm9493, Cdk12, Atp6v0b, Pafah1b2, Dync1li2, Nlk, Otud7a,
Atp5me, Immp1l, Ralbp1, Fam168a, Eif1b, Gbf1, Dip2c, GM26694, Cisd2, Skp1, Top1, Rpl35rt, Psap, Mtch1, Ppp2r5c, Rtn3, Dis3l2, Ncald, Eml6, Rbm26, Dnajc7, Calm3, Rsf1, Nudcd3, Clpp, Ssh2,
Tra2b, Myl6, Ppm1a, Gas7, Ttc14, Sem1, Ift20, Eri3, Nrxn1, Arl8a, Tanc2, Usp22, Rere, Clip3, Ago3, Nbea, Dgki, Ptp4a2, Oxr1, Rab6b, Tm9sf3, Nap1l5, Cpe, Ube2d2a, Dclk1,
Lpgat1, Dynll1, Chtop, Camk2n1, Ccnt2, Mrps24, Ppp3ca, Ndufs6, Cpeb3, Dennd5b, Grik2, Cttnbp2, Pnisr, Aff4, Ncbp2as2, Srrm1, Xkr4, Snrnp27, Spop, Clcn3, Rps18-ps5, Itm2b, Rps20, Mapre2, Bicd1,
Sumo1, Phf21a, Csmd1, Araf, Glrb, Ypel3, Mbtd1, Wdr33, Aplp2, Tecr, Il1rapl1, Lrrc4b, Prkcb, Ncoa2, Cadm1, Ncdn, Ywhae, Bbip1, Pfdn2, Syt1, Rsrc2, Apba1, Kif1a, Tspan7, Glg1,
Rab7, Celf2, Lmbrd1, Mrps21, Hspa8, Pcmtd1, Spred1, Nedd8, Rps28, Srrm2, Rpl24, Dync1i2, Ube2g1, Ash1l, Eif3a, Sv2a, Cdv3, Rpl36, Zcchc7, Ddx3x, Taok3, Vti1a, Chd9, Pura, Cadm2,
Nsf, Rab2a, Aktip, Uqcr11, Grm7, Heph, Macf1, Ptges3, Marf1, Rps26, Cops9, Lamtor5, Auts2, Ywhah, Pcsk1n, Hsbp1, Csde1, Sox10, Tmem126a, Ndufb10, Gdi1, Nucks1, Smim7, Smarcd1, Gm14820,
Rpl39, Stx7, Pias1, Cisd1, Ei24, Dennd1a, Ubr3, Ube2e2, Rap1gds1, Ddx17, Pde4dip, Gpatch8, Rsrp1, Adam22, Gsk3b, Ccser1, Spag6l, Rps16, Oxct1, Rbx1, Fus, Rpl35a, Cep20, Atp5mf, Pum2,
Cd47, Mllt10, Calm2, Ubn2, Ncoa1, Ppp1cb, Nrxn2, Cox6c, Slc25a4, Ahcyl1, Kansl1, Arhgef12, Prkacb, Rps11, Calm1, Srp9, Eif4a1, Luc7l2, Nlrc4, Cacnb4, Pfn2, Higd2a, Kif21a, Atp5f1d, Strbp,
Gabbr1, Ambra1, Mkln1, Cltc, Pebp1, Tecpr2, Nrxn3, Brd4, Wac, Cltb, Btbd9, Ndufa2, Eif4a2, Gnb1, Fam171b, Vamp2, Smdt1, Atox1, Rpl37a, Mif, Brk1, Srsf3, Nipbl, Krit1, Nsd1,
Dynll2, Fam219a, Eef1g, Pam, Senp6, Taok1, BC005537, Cdc42, Arf1, Fbxo11, Scoc, Cdip1, Gria4, Cox14, Npepps, Nf1, Hnrnpc, Atp6v1g1, Arih1, Zmynd11, Commd6, Usp9x, Kif3c, Etnk1, Strn3,
Cox6a1, Akr1a1, Appbp2, Zfp664, Usp32, Lsamp, BC031181, Luc7l3, Csnk1a1, Lcor, Eif4h, Kidins220, 1700030F04Rik, Coa3, Setd5, Hp1bp3, Cdk17, Nudt3, Phf20, Atp2c1, Sumo2, Akap9, Mcrip1, Rpl10a, Ube3a,
Srsf7, 1110065P20Rik, Hnrnpk, Selenot, Ywhaz, Prkn, Tomm7, Clcn4, Arglu1, Tmem167, Camta1, Clta, Mien1, Reep5, Ndufb11, Vti1b, Map1lc3a, Rab14, Saraf, Negr1, Mbd5, Slc16a2, Elob, Nktr, Fis1,
Rtf1, Grm5, Rbm5, Cox7a2l, Kalrn, Emc10, Smarca2, Ppp1ca, N4bp2l2, Calr, Ube2h, Guk1, Tra2a, Prpf4b, Dynlrb1, BC005561, Dnajb14, Nfat5, Zfand5, Rpl5, Meg3, Uqcr10, Rpl34, Ndufa7, Snhg11,
Son, Akap6, Rpl27-ps3, Kcnip4, Rab11fip4, Mlf2, Jmjd1c, Rplp1, Ccdc88a, Emc6, Ulk2, Nrg1, St13, AC149090.1, Ccni, Eif4g3, Prrc2c, Tgoln1, Gnas, Ctbp1, Rufy3, Cox7b, Apc, Caprin1, Fto,
Psmb1, Ogt, Hsp90aa1, Asxl2, Arhgap5, Ctnna2, Nrg3, AI413582, Cox6b1, Srsf2, Cab39, Snx3, Dync1h1, Rchy1, Dnajc1, Rbm25, Rasal2, Smim10l1, Sltm, Nfib, Rps18, Serbp1, Eid1, Atp5f1b, Prkar1a,
Atp5pf, Rps7, Pcdh17, Atp6v1e1, Cadps, Pbrm1, Dgkb, Rtl8b, Nedd4, Ddx5, Paxx, Arpc5l, Zbtb7a, Stx16, Timm13, Dnajc6, Psip1, Hint1, Ppp2ca, Gnaq, Map4, Rpl38, Pclo, Snrnp70, B230219D22Rik,
Slc25a3, Rpl11, Spcs1, Mdga2, Ogdh, Larp4b, Nisch, Rab5b, Crk, Uqcrq, Metap2, Ywhag, Arl8b, Ddah1, Prickle1, Bri3, Atrx, Atp5f1a, Scamp5, Mrps33, Pafah1b1, Wdfy3, Stag1, Ociad1, Mrfap1,
Ubb, Spag9, Tle5, Wbp2, Atp2a2, Kif5b, Atxn7l3b, Ankrd11, Set, Arl6ip1, Rab11b, Atp9a, Tnrc6b, Rbm6, Swi5, Sec62, Arb2a, Cnot4, Ctsb, Eif3h, Dock3, Atp6v1f, Sel1l, Opcml, Ubl5,
Hnrnpu, Cstpp1, Macrod2, Hnrnpa2b1, Arf5, Nckap1, Pcdh15, Ttc3, Klc1, Ap2b1, Ssr1, Atp6v0e2, Sdf4, Rnf187, Hook3, Cox7c, Ankrd12, Papola, Ppia, Rab11fip2, Eloc, Srsf5, Gclm, Syne1, Mff,
Bptf, Eif5, Uqcrh, Atp5f1e, Tom1l2, Mtcl1, Ndufb9, Mical3, Timm8b, Ube2k, Gm10076, Ptms, Ndufa6, Sqstm1, Slc6a1, Chmp4b, Rnf10, Mapk1, Use1, Zmat2, Lrba, Dlgap1, Zmynd8, Sumf1, Med28,
Gabarapl2, Atp6v1a, H2az1, Rpl17, Gm10036, Kmt2e, D8Ertd738e, Actg1, Rpl3, Taf1c, Eif4g2, Cnbp, Arid1b, Tenm2, Rabgap1, Cog5, Gphn
